activation of protein kinase A activity (GO:0034199)
Mus musculus, miEAA, GO Annotations indirect mature

microRNAs (8):
- mmu-miR-124-3p
- mmu-miR-3961
- mmu-miR-683
- mmu-miR-3098-3p
- mmu-miR-212-5p
- mmu-miR-29b-3p
- mmu-miR-3966
- mmu-miR-29a-3p
